CREBL2 (cAMP responsive element binding protein like 2)
Homo sapiens, DoRothEA, low-confidence levels D and E

Confidence scale: A (highest, curated) to E (lowest, predicted from motifs or co-expression)

Confidence E, positive mode of regulation (1048):
AASDH, ABAT, ABCA6, ABCA9, ABHD14B, ABRAXAS1, ACADM, ACADSB, ACBD5, ACOT13, ACP1, ACTR10, ACTR6, ACVR1, ACYP2, ADD3, ADH5, ADI1, ADIPOR1, AFTPH, AGBL5, AGGF1, AGO1, AGO4, AIDA,
AK3, AKAP11, AKT3, ALDH1A1, ALDH2, ALDH6A1, ALKBH2, ALMS1, AMIGO1, AMN1, AMZ2, ANAPC13, ANAPC16, ANG, ANKIB1, ANKMY2, ANKRD40, ANKRD46, ANO6, ANTXR2, ANXA4, AP1S2, AP2B1, AP3S1, AP3S2,
APH1B, APPBP2, APPL2, ARB2A, ARFIP1, ARHGAP18, ARHGDIA, ARHGEF6, ARID4A, ARL3, ARL5A, ARL6, ARL6IP1, ARL6IP5, ARL6IP6, ARMC10, ARMCX1, ARPIN, ARPP19, ASAH1, ASB8, ASH2L, ASNSD1, ATAD3A, ATF1,
ATF2, ATG13, ATG4C, ATG5, ATL1, ATP10D, ATP2A2, ATP2C1, ATP6V1C1, ATP6V1D, ATP6V1G1, ATP9A, ATPAF1, ATRAID, ATRN, ATXN10, ATXN7L3B, AUH, AZI2, AZIN1, B3GALT2, B4GAT1, BAG4, BBS10, BBS12,
BBS9, BBX, BCL2, BCL2L11, BCL2L13, BEX4, BICRAL, BIRC2, BKGD, BLOC1S5, BLOC1S6, BLTP1, BLTP3B, BMI1, BNIP3L, BOP1, BORCS7, BPNT1, BPTF, BRD3OS, BRD7, BROX, BSDC1, BTD, BTF3,
BTF3L4, C11orf58, C11orf71, C1D, C1orf115, C1QTNF7, C2CD5, C2orf76, CAB39, CAB39L, CACHD1, CALM2, CAMLG, CAPN15, CAPZA2, CASD1, CASP6, CAT, CBX1, CBX7, CCDC121, CCDC127, CCDC152, CCDC25, CCDC28A,
CCDC34, CCDC90B, CCDC91, CCNDBP1, CCNG1, CCNI, CCNY, CCPG1, CCSAP, CCSER2, CD164, CD2AP, CD302, CDC14A, CDC14B, CDC42SE2, CDC73, CDK14, CDK19, CDKN1B, CDS2, CELF2, CENPBD1P, CEP112, CEP120,
CEP126, CEP170B, CEP19, CEP20, CERT1, CFAP36, CFAP68, CFL2, CGGBP1, CHCHD3, CHM, CHMP3, CHMP5, CHURC1, CILK1, CIRSR, CLCC1, CLCN3, CLCN4, CLIC2, CLN5, CLNS1A, CLUH, CMBL, CMPK1,
CNBP, CNNM2, CNNM3, CNOT7, CNTLN, COMMD10, COMMD2, COMMD6, COMMD8, COPS2, COPS4, COPS8, COQ5, COX11, COX16, COX7A2L, CPNE3, CPQ, CPVL, CRBN, CREBRF, CREG1, CRIPT, CRTAP, CRYL1,
CRYZ, CRYZL1, CSDE1, CSNK1G2, CTCF, CTDSP2, CTDSPL, CTPS1, CTSO, CTSZ, CUL4B, CWC27, CWF19L2, CYB5D2, CYBB, CYBRD1, CYP20A1, CYP2U1, CYRIA, DCAF6, DCBLD2, DCK, DCLRE1A, DDHD2, DDX6,
DENND10, DENR, DEPTOR, DERA, DHFR2, DHX37, DHX40, DIPK1A, DIS3L, DIXDC1, DMXL2, DNAAF9, DNAJC13, DNAJC19, DNAJC21, DNASE2, DOCK1, DOCK11, DOCK7, DOT1L, DPP8, DPY19L4, DPY30, DPYD, DRAM2,
DSTN, DTD2, DYM, DYNC2H1, EBAG9, ECHDC1, ECI2, EDA, EEF1A1, EFCAB14, EGLN1, EHBP1, EID1, EIF2A, EIF2AK1, EIF2AK4, EIF2D, EIF2S3, EIF3B, EIF3E, EIF3F, EIF3H, EIF3L, EIF4A2, EIF4B,
EIF4E3, EIF4EBP2, EMC4, ENOX2, EPC2, EPS15, ERLIN2, ERMP1, ESD, ETFRF1, EVI2A, EXD2, EXOC4, EXOC6, EXOC6B, FAABTP, FAM107B, FAM117B, FAM120AOS, FAM13B, FAM13C, FAM149B1, FAM168A, FAM171B, FAM204A,
FAM20B, FAM8A1, FASTKD4, FAXDC2, FBXL17, FBXL3, FBXL4, FBXL5, FBXO25, FBXO33, FBXO8, FCHO2, FEZ2, FIG4, FKBP9, FMNL2, FOXN3, FOXO4, FPR3, FRS2, FTO, FUCA1, FUNDC1, FXR1, FYCO1,
GABARAP, GABARAPL2, GABPA, GALC, GALK2, GALNT11, GBA1, GCC2, GDE1, GDPD1, GET1, GGPS1, GHR, GINM1, GIPC2, GKAP1, GLB1L, GLO1, GLUD1, GMCL1, GMPPB, GNA13, GNAQ, GNAS, GNB1,
GNB5, GNG10, GNG12, GNPAT, GNS, GOLGA7, GOLIM4, GOLM2, GOLPH3L, GPD1L, GPR137B, GPR34, GPRASP3, GTF2A1, GTF2H5, HACD3, HADH, HAUS4, HDHD2, HEBP1, HECA, HELQ, HERPUD2, HEXB, HIBADH,
HINT3, HMGN4, HNMT, HNRNPLL, HS2ST1, HSCB, HSD17B11, HSDL1, HTATSF1, HVCN1, IARS2, ICE2, IDS, IFNAR1, IFRD2, IFT22, IFT46, IFT52, IFT74, IFTAP, IGBP1, ILF3, IMMP2L, IMPACT, ING2,
IPO4, IPO5, IQGAP2, IRF2, ISCA1, ISCA2, ISCU, ITFG1, ITM2B, ITSN1, JAK1, JAZF1, JHY, KAT2B, KAT6B, KATNAL1, KBTBD3, KCTD18, KDSR, KHDRBS1, KIAA1143, KIAA1191, KIDINS220, KIF13A, KIF3B,
KIF3C, KIFAP3, KLHDC2, KLHL20, KLHL27, KLHL7, KLHL8, KRCC1, KRIT1, KTN1, LACTB2, LAMTOR3, LANCL1, LAPTM4A, LCA5, LCORL, LEPROT, LIMCH1, LIN52, LIPA, LMBR1, LMBRD1, LNPK, LRP11, LRRC28,
LRRC8C, LRRCC1, LTA4H, LTAP1, LYPLAL1, LYRM1, LYRM2, LYRM4, LZIC, LZTFL1, MAF, MAGI2, MAML2, MAN1A1, MAN2B2, MANBA, MANSC1, MAP1LC3C, MAP2K5, MAP3K3, MAPK9, MARCHF8, MARF1, MAT2B, MBD2,
MBD5, MBTPS1, MCCC1, MCUR1, MDFIC, MEAF6, MED21, MEGF9, METAP1, METTL9, MFF, MFSD6, MIA3, MICU1, MIGA1, MIMS2, MIS18BP1, MLLT3, MMGT1, MMUT, MOB1A, MOB3B, MOCS2, MORN2, MOSPD1,
MPEG1, MPHOSPH8, MRPL30, MRPL45, MRPS14, MRPS33, MS4A6A, MS4A7, MSH3, MTA2, MTMR2, MXI1, MYBBP1A, MYCBP2, MYO5A, MZT1, NAAA, NACA, NAP1L1, NARS2, NBPF1, NBPF12, NBR1, NCAPG2, NCOA1,
NCOA4, NCSTN, NDFIP1, NDRG3, NDUFA5, NDUFB5, NECTIN3, NEK1, NEK7, NFATC3, NFU1, NIPSNAP2, NKAPD1, NKD2, NKIRAS1, NME7, NMT2, NOL6, NOP2, NPC2, NPTN, NR1D2, NR3C1, NSA2, NSMCE2,
NSUN3, NTAN1, NUCKS1, NUDT15, NUDT21, NUDT7, NUP188, NXT2, OARD1, OCIAD1, OLA1, OPN3, OPTN, OSBPL1A, OSBPL8, OSGIN2, OTUD1, OXR1, P2RX7, P2RY12, PAIP1, PAIP2, PAIP2B, PAK2, PALS1,
PARD3B, PBX1, PBX3, PBXIP1, PCCA, PCGF5, PCMT1, PCMTD1, PCMTD2, PCNP, PCYOX1, PDCD11, PDCL, PDK2, PEG3, PELI2, PEX19, PEX2, PFAS, PFDN4, PGRMC1, PGRMC2, PHF14, PHF3, PHKB,
PHOSPHO2, PHYH, PIGC, PIGK, PIGP, PIGX, PIK3CA, PIK3CB, PIK3CD, PIK3IP1, PKIA, PLA2G12A, PLCL1, PLCL2, PLEKHA5, PLPBP, PLSCR4, PLXDC2, PMM2, PMPCB, PNRC2, POLR1C, POLR2K, POLR2M, POLR3GL,
PPAN, PPCS, PPM1D, PPME1, PPP1CC, PPP1R21, PPP2R3A, PPP2R5A, PPP2R5C, PPP3CA, PPP3CB, PPP3R1, PPP4C, PPP4R3B, PPT1, PRCP, PRDX3, PRIMPOL, PRKACB, PRKAR2B, PRMT2, PRNP, PROS1, PRPF18, PRUNE1,
PSIP1, PSMF1, PSMG2, PTGES2, PTK2, PTPN13, PTPN9, PTPRA, PUM2, PURA, QKI, QNG1, QTMAN, RAB11A, RAB22A, RAB29, RAB33B, RAB4A, RAB5B, RAB6A, RAB8B, RAB9A, RABGAP1L, RAD21, RAI2,
RALB, RALBP1, RAP2A, RB1CC1, RBBP9, RBL1, RBL2, RBM18, RBMX, RCBTB1, REEP3, REEP5, REST, RFC1, RFTN2, RHNO1, RHOT1, RIMOC1, RMDN2, RMND1, RMND5A, RNASE4, RNF11, RNF13, RNF130,
RNF135, RNF14, RNF141, RNF144A, RNF180, RNF2, RNF38, RNLS, RP2, RPA2, RPL15, RPL22, RPL30, RPL5, RPL7, RPRD2, RPS3A, RRAGB, RRM2B, RRP12, RRP9, RSF1, RSPH3, RSRC1, RSU1,
RTEL1-TNFRSF6B, RTN3, RUNDC3B, RWDD2B, SAP30L, SARAF, SAV1, SBF2, SCAMP1, SCAPER, SCARB2, SCCPDH, SCD5, SCOC, SCP2, SCPEP1, SCRN1, SDCBP, SDCCAG8, SDF2L1, SDHAF4, SDHD, SEC11A, SEC22C, SEC62,
SEC63, SECISBP2L, SELENOP, SENP2, SEPTIN10, SEPTIN7, SERINC1, SERINC3, SESN1, SET, SETD7, SETDB2, SFR1, SGCB, SGCE, SGK3, SGMS1, SGTB, SH3BGRL, SH3BGRL2, SH3D19, SHC1, SHTN1, SIRT1, SKA2,
SKAP2, SKIC3, SKP1, SLAIN2, SLC12A2, SLC12A6, SLC17A5, SLC25A22, SLC25A24, SLC25A40, SLC29A3, SLC30A4, SLC30A9, SLC35A5, SLC35D2, SLC39A6, SLC40A1, SLC44A1, SLC46A3, SLC66A3, SLC9A9, SLU7, SMAD2, SMAD4, SMARCA2,
SMARCAL1, SMARCE1, SMIM10L1, SMIM14, SMIM15, SMIM19, SMIM20, SMIM30, SMIM7, SMPDL3A, SMS, SNAP29, SNX14, SNX18, SNX2, SNX29, SNX3, SNX4, SNX5, SNX6, SNX7, SOCS5, SOS2, SOWAHC, SP4,
SPAG16, SPAST, SPATA6, SPIN1, SPMIP4, SPOP, SPPL3, SPTBN1, SRP14, SRP9, SRSF8, ST13, STAG2, STARD3NL, STMN1, STRBP, STX7, STX8, STXBP3, SUCLA2, SUCLG2, SUMO1, SUMO2, SUMO3, SUPT4H1,
SVBP, SVIP, SWAP70, SYF2, TAB2, TAF3, TAF9B, TAFA2, TAOK3, TATDN1, TBC1D12, TBC1D2B, TBC1D4, TBC1D5, TBC1D9, TCAF1, TCAIM, TCEA1, TCEAL8, TCF12, TCP11L2, TDP2, TDRD3, TDRD7, TERF1,
TERF2IP, TGFBR2, TGOLN2, THOC6, THOC7, THRB, TK2, TLCD4, TLK1, TM7SF3, TM9SF2, TMCO1, TMED8, TMEM106B, TMEM123, TMEM135, TMEM140, TMEM14A, TMEM14B, TMEM14C, TMEM150C, TMEM184C, TMEM218, TMEM230, TMEM242,
TMEM245, TMEM255A, TMEM35B, TMEM47, TMEM50A, TMEM59, TMEM86A, TMLHE, TMOD2, TMPO, TMT1A, TMX4, TOM1L1, TOMM20, TOMM40, TOR1AIP1, TPGS2, TPK1, TPP1, TPRG1L, TRAF4, TRAK2, TRAM1, TRIM2, TRIM23,
TRIM37, TRIM4, TRIM69, TRIQK, TRMT1L, TRMT2B, TSPAN6, TTC3, TTC33, TWSG1, TXNDC15, TXNDC16, UBE2E1, UBE2E3, UBE2Q2, UBE2V2, UBE4B, UBL3, UBTD2, UBXN2A, UBXN2B, UCK2, ULK2, UMAD1, UPRT,
UQCRB, URI1, USF3, USP25, USP33, UST, UTRN, VAMP3, VAMP7, VAT1, VBP1, VKORC1L1, VMA22, VPS13C, VPS35, VPS35L, VPS41, VSIG10, VTI1B, VWA8, WAC, WASHC2C, WASHC3, WASHC5, WASL,
WDFY3, WDR48, WDSUB1, WDTC1, WIPF1, WWP1, XPA, XPO7, YEATS4, YIPF4, YIPF6, YPEL1, YPEL2, YPEL5, YWHAQ, ZBED11, ZBED3, ZBTB14, ZBTB38, ZBTB4, ZBTB41, ZC2HC1A, ZCRB1, ZDHHC2, ZDHHC4,
ZEB2, ZFAND1, ZFHX4, ZFP1, ZFP90, ZFYVE9, ZHX1, ZMYND11, ZNF106, ZNF189, ZNF22, ZNF25, ZNF277, ZNF32, ZNF33B, ZNF391, ZNF438, ZNF598, ZNF616, ZNF664, ZNF704, ZXDA, ZYG11B
